Organism: Homo sapiens
Source: Enrichr library Orphanet Augmented 2021
Set type: genes associated with a disease
Resource: http://www.orphadata.org/

Genes (101):
- MYLK (myosin light chain kinase)
- PDGFRA (platelet derived growth factor receptor alpha)
- POSTN (periostin)
- VIM (vimentin)
- TMEM200A (transmembrane protein 200A)
- NID2 (nidogen 2)
- MXRA5 (matrix remodeling associated 5)
- MMP3 (matrix metallopeptidase 3)
- TNFRSF11B (TNF receptor superfamily member 11b)
- PAPPA (pappalysin 1)
- COL6A2 (collagen type VI alpha 2 chain)
- ADGRL4 (adhesion G protein-coupled receptor L4)
- EMILIN1 (elastin microfibril interfacer 1)
- ITGB3 (integrin subunit beta 3)
- TRPA1 (transient receptor potential cation channel subfamily A member 1)
- SVEP1 (sushi, von Willebrand factor type A, EGF and pentraxin domain containing 1)
- PDCD1LG2 (programmed cell death 1 ligand 2)
- LPAR1 (lysophosphatidic acid receptor 1)
- ITGA1 (integrin subunit alpha 1)
- GNG11 (G protein subunit gamma 11)
- GREM1 (gremlin 1, DAN family BMP antagonist)
- PRR16 (proline rich 16)
- FN1 (fibronectin 1)
- MOXD1 (monooxygenase DBH like 1)
- LUM (lumican)
- FGF7 (fibroblast growth factor 7)
- PRRX1 (paired related homeobox 1)
- SPARC (secreted protein acidic and cysteine rich)
- NID1 (nidogen 1)
- TCF21 (transcription factor 21)
- CTSK (cathepsin K)
- SYNPO2 (synaptopodin 2)
- ITGA11 (integrin subunit alpha 11)
- SGCD (sarcoglycan delta)
- CCL2 (C-C motif chemokine ligand 2)
- MMP19 (matrix metallopeptidase 19)
- MMP12 (matrix metallopeptidase 12)
- CPED1 (cadherin like and PC-esterase domain containing 1)
- INHBA (inhibin subunit beta A)
- DDR2 (discoidin domain receptor tyrosine kinase 2)
- NEXN (nexilin F-actin binding protein)
- DSE (dermatan sulfate epimerase)
- ACTA2 (actin alpha 2, smooth muscle)
- LRP12 (LDL receptor related protein 12)
- HTRA3 (HtrA serine peptidase 3)
- FOXF1 (forkhead box F1)
- COL1A1 (collagen type I alpha 1 chain)
- ADAMTS2 (ADAM metallopeptidase with thrombospondin type 1 motif 2)
- C1S (complement C1s)
- MRGPRF (MAS related GPR family member F)
- EVC2 (EvC ciliary complex subunit 2)
- CALHM5 (calcium homeostasis modulator family member 5)
- TWIST2 (twist family bHLH transcription factor 2)
- COL6A3 (collagen type VI alpha 3 chain)
- FBN1 (fibrillin 1)
- TMEM26 (transmembrane protein 26)
- CLMP (CXADR like cell adhesion molecule)
- TNC (tenascin C)
- ADAM12 (ADAM metallopeptidase domain 12)
- COL3A1 (collagen type III alpha 1 chain)
- CCN4 (cellular communication network factor 4)
- LAMA2 (laminin subunit alpha 2)
- F2RL2 (coagulation factor II thrombin receptor like 2)
- PDGFRB (platelet derived growth factor receptor beta)
- LHFPL2 (LHFPL tetraspan subfamily member 2)
- ALPK2 (alpha kinase 2)
- DAB2 (DAB adaptor protein 2)
- VCAM1 (vascular cell adhesion molecule 1)
- TNFAIP6 (TNF alpha induced protein 6)
- LRRC15 (leucine rich repeat containing 15)
- MMP1 (matrix metallopeptidase 1)
- PCDH18 (protocadherin 18)
- DCN (decorin)
- COL14A1 (collagen type XIV alpha 1 chain)
- MYOCD (myocardin)
- FNDC1 (fibronectin type III domain containing 1)
- ECM1 (extracellular matrix protein 1)
- ALDH1L2 (aldehyde dehydrogenase 1 family member L2)
- C1QTNF1 (C1q and TNF related 1)
- MSC (musculin)
- GLT8D2 (glycosyltransferase 8 domain containing 2)
- KCNMA1 (potassium calcium-activated channel subfamily M alpha 1)
- WNT5A (Wnt family member 5A)
- MMP2 (matrix metallopeptidase 2)
- BNC2 (basonuclin zinc finger protein 2)
- CCL11 (C-C motif chemokine ligand 11)
- COL4A2 (collagen type IV alpha 2 chain)
- HAS2 (hyaluronan synthase 2)
- CNRIP1 (cannabinoid receptor interacting protein 1)
- ADAMTS12 (ADAM metallopeptidase with thrombospondin type 1 motif 12)
- THY1 (Thy-1 cell surface antigen)
- COL1A2 (collagen type I alpha 2 chain)
- ADAMTS5 (ADAM metallopeptidase with thrombospondin type 1 motif 5)
- LAMA4 (laminin subunit alpha 4)
- TMEM119 (transmembrane protein 119)
- FGF2 (fibroblast growth factor 2)
- MDFIC (MyoD family inhibitor domain containing)
- ISLR (immunoglobulin superfamily containing leucine rich repeat)
- COL15A1 (collagen type XV alpha 1 chain)
- GPNMB (glycoprotein nmb)
- FAP (fibroblast activation protein alpha)

Gene set: Familial episodic pain syndrome with predominantly upper body involvement ORPHA:391389
